# CD8+ T cell, Intestine

Organism: Mus musculus
Source: CellMarker 2.0
Tissue: Intestine
Condition: normal

Marker genes (10):
- Bcl6 (B cell leukemia/lymphoma 6): experiment (PMID 32433949)
- Bach2 (BTB and CNC homology, basic leucine zipper transcription factor 2): experiment (PMID 32433949)
- Tcf7 (transcription factor 7, T cell specific): experiment (PMID 32433949)
- Gzma (granzyme A): experiment (PMID 32433949)
- Cx3cr1 (C-X3-C motif chemokine receptor 1): experiment (PMID 32433949)
- Klrg1 (killer cell lectin-like receptor subfamily G, member 1): experiment (PMID 32433949)
- Zeb2 (zinc finger E-box binding homeobox 2): experiment (PMID 32433949)
- Gzmb (granzyme B): experiment (PMID 32433949)
- Cd27 (CD27 antigen): experiment (PMID 32433949)
- Id2 (inhibitor of DNA binding 2): experiment (PMID 32433949)

Cell Ontology: CL:0000625
Papers: Heterogenous populations of tissue-resident CD8+ T cells are generated in response to infection and malignancy. Immunity 2020 (PMID 32433949)
